Organism: Macaca mulatta
Source: Gene Ontology annotations
Aspect: molecular function
Evidence codes: IEA electronic annotation

Genes annotated directly (3):
- LOC713150 (aldo-keto reductase family 1 member B10): enables, IEA
- AKR1A1 (aldo-keto reductase family 1 member A1): enables, IEA
- LOC106996453 (aldo-keto reductase family 1 member B10): enables, IEA

GO term: allyl-alcohol dehydrogenase activity
Catalysis of the reaction: allyl alcohol + NADP+ = acrolein + H+ + NADPH.
Identifier: GO:0047655
Parent terms: is a oxidoreductase activity, acting on the CH-OH group of donors, NAD or NADP as acceptor
